# ZFP69B (ZFP69 zinc finger protein B)

Organism: Homo sapiens
Source: ChEA3 tissue library, lung
Content: genes co-expressed with the factor in samples of this tissue

Co-expressed genes (300):
XPO5, E2F7, CDK8, RRP1B, SRPK1, NONO, MAP6D1, POLR2B, NUP153, DBN1, PDCD11, CAPRIN1, GTF3C1, SMARCC1, KDM1A, GARS1, WDCP, ZKSCAN2, XRCC5, FGD1, ALDH18A1, NUP205, EPRS1, ZNF300, TUBB,
NUCLEOLIN, NCDN, ZFR, ZBTB39, LARS2, KIF15, NCAPH, AC011290.5, SMG8, VCP, CKAP5, UCK2, PPP2R5D, NCAPD3, ABCF2, WDHD1, ANAPC1, EMC1, DCLRE1B, CCT3, RP11-762I7.5, ZFP69, SMPD4, MARS1, CENPO,
PAICS, MSH2, ZNF229, TMEM201, RACGAP1, FBXO10, RFWD3, TENM3, VARS1, KIF4A, NUP188, HEATR1, CDC25A, ORC1, MTA2, GART, SF3B3, R3HDM1, URB2, RNF25, UBE3C, ZNF112, DTL, ATAD3A, ELK1,
POLR1B, RRP36, NCS1, PFN2, ULBP3, CSE1L, XPOT, E2F3, DDB1, PRDM8, TRIM37, GPRIN1, ZW10, KIFC1, FKBP10, KIF2C, TPX2, TSLIG3A, IARS1, SIGMAR1, NAT10, SMARCD1, MED1, LINC02693, BUB1B,
KLHL17, RIN1, ELOVL4, ZNF280C, IPO5, ARCN1, GEMIN5, RAD18, RAD54L, FAM171B, MSH6, EZH2, AARS2, CEND1, NDC1, NOC2L, DRP2, SACS, PPAT, CAD, CKAP2L, KPNA2, MAP4K4, RPL6, ZNF286A,
SUPT16H, FZD9, INSYN2B, GMPS, POP1, ZNF282, VPS37D, LIN9, ERCC6L, SND1, UTP20, SIX4, HLTF, ALKBH8, PTDSS1, TTI1, FJX1, TRIM62, BUB1, WDR36, DEPDC1B, ADGRA3, NUP88, CKAP2, SLC25A22,
ATAT1, SPINDOC, SMARCAD1, ATAD2, FTSJ3, FANCG, DDX20, WDR46, UBFD1, RPAP1, CSTF3, BIVM-ERCC5, SCRN1, ZNF142, TARS1, OLA1, PLOD3, IPPK, SLC25A3, CDCA8, NCAPG, CDC7, FAF2, NRAS, NOLC1,
NCBP1, YBX1, NUDT11, PLK4, DDOST, SLC16A1, HARS1, SERBP1, NCAPG2, NEMP1, COPG2, ZNHIT6, PRRC2A, UHRF1, DHX57, NUP155, TCF3, BAZ1B, MCM4, KRABD3, ATP5F1B, PUSL1, MELK, SHMT2, CBX1,
FXR1, HSP90AB1, SNX18P7, PHF23, CCT2, CHD4, SPDL1, CRACD, CNIH2, SLC38A1, ASIC1, NLE1, CCNA2, LRRC40, LRRC42, SMG5, CHCHD3, CHD8, PRKCSH, NOP14, CEP85, INCENP, CS, TOPBP1, LARS1,
RAD21L1, AFG3L2, EXO1, POLR1A, CDK6, POFUT1, ARMC6, MAPK7, ARHGAP11A, WDR3, SOCS4, NOL10, FAM171A2, ACLY, MTX3, SPAG5, RAD54B, DARS2, DEPDC1, SRM, RANGAP1, IPO4, LUZP1, POLR3A, PTPN11,
CAMSAP1, TFB2M, SNRNP200, RPS6KC1, LLGL1, MCM3, FUBP1, CTPS1, DHRS11, CNOT1, TP53BP1, MTHFD2, FIP1L1, NOL11, KLHL11, MCM10, KPNB1, CPSF4, CAND2, PCDHGB1, FAF1, POLR3D, RBM24, LRRC59, YARS1,
POLA1, MCM6, FANCA, PPP1CC, GPR3, ESPL1, SALL1, COPA, AP1S1, UBAP2L, REXO4, RP11-381E24.1, POLR3B, ACTR8, PLOD1, SF3A3, KLC2, WDR75, LSG1, TYMS, PRKDC, AFAP1, CCDC86, ELAC2, RP11-598P20.3
